Organism: Homo sapiens
Source: DisGeNET, all sources
Class: Disease or Syndrome

Score below 0.1, mostly text-mined (17):
- IL1B (interleukin 1 beta)
- CXCL8 (C-X-C motif chemokine ligand 8)
- APCS (amyloid P component, serum)
- ATP12A (ATPase H+/K+ transporting non-gastric alpha2 subunit)
- ATP4A (ATPase H+/K+ transporting subunit alpha)
- CA1 (carbonic anhydrase 1)
- CALCA (calcitonin related polypeptide alpha)
- CYP2C19 (cytochrome P450 family 2 subfamily C member 19)
- IL1RN (interleukin 1 receptor antagonist)
- EIF6 (eukaryotic translation initiation factor 6)
- SH2D1A (SH2 domain containing 1A)
- TAC1 (tachykinin precursor 1)
- TRPV1 (transient receptor potential cation channel subfamily V member 1)
- NPDC1 (neural proliferation, differentiation and control 1)
- SLCO6A1 (solute carrier organic anion transporter family member 6A1)
- GSTK1 (glutathione S-transferase kappa 1)
- OCLN (occludin)

Disease: Non-erosive reflux disease
UMLS: C2242528
